Organism: Homo sapiens
Source: MSigDB 2026.2.Hs, GO biological process

Members (25):
- APLN (apelin)
- CAD (carbamoyl-phosphate synthetase 2, aspartate transcarbamylase, and dihydroorotase)
- CDO1 (cysteine dioxygenase type 1)
- CSN2 (casein beta)
- CSN3 (casein kappa)
- ERBB4 (erb-b2 receptor tyrosine kinase 4)
- FOXB1 (forkhead box B1)
- GPAT4 (glycerol-3-phosphate acyltransferase 4)
- MT-CO2 (mitochondrially encoded cytochrome c oxidase II)
- MTCO2P12 (MT-CO2 pseudogene 12)
- MTX1 (metaxin 1)
- NCOA1 (nuclear receptor coactivator 1)
- NCOR2 (nuclear receptor corepressor 2)
- OAS2 (2'-5'-oligoadenylate synthetase 2)
- OXTR (oxytocin receptor)
- PPARA (peroxisome proliferator activated receptor alpha)
- PRL (prolactin)
- PRLR (prolactin receptor)
- SLC22A4 (solute carrier family 22 member 4)
- SLC29A1 (solute carrier family 29 member 1 (Augustine blood group))
- SRC (SRC proto-oncogene, non-receptor tyrosine kinase)
- UPRT (uracil phosphoribosyltransferase homolog)
- VEGFA (vascular endothelial growth factor A)
- XBP1 (X-box binding protein 1)
- ZBTB7B (zinc finger and BTB domain containing 7B)

Gene set: GOBP_LACTATION
lactation
Exact source: GO:0007595
